Rbm4b
Mus musculus, miEAA, miRTarBase mature

microRNAs (2):
- mmu-miR-335-3p
- mmu-miR-5128
